Organism: Homo sapiens
Source: Harmonizome dataset HMDB Metabolites of Enzymes
Set type: metabolite
Association: protein-metabolite associations by manual literature curation
Measurement: association by literature curation

Genes (34):
P4HB, PNLIPRP2, APOE, LIPG, APOA5, APOA4, CEL, PNLIP, LIPF, APOA1, LIPA, CD36, PNLIPRP1, LIPE, MOGAT1, PLB1, SLC27A1, PNPLA3, MOGAT2, APOC3, DGAT2, APOB, LPL, LIPC, CPT2,
DGAT1, PNPLA4, MTTP, MGLL, CES1, CETP, CPT1A, CPT1B, MOGAT3

Gene list: TG(20:1(11Z)/22:6(4Z,7Z,10Z,13Z,16Z,19Z)/20:4(5Z,8Z,11Z,14Z))
Link: http://www.hmdb.ca/metabolites/HMDB50840
